Dna photolyases (DPHLYA)
Drosophila melanogaster, FlyBase gene groups

Identifier: FBgg0000868
Parent terms: subgroup of Carbon-carbon lyases (CCLYA)

Members (2):
- phr (photorepair)
- phr6-4 ((6-4)-photolyase)
